# UTP metabolic process (GO:0046051)

Organism: Homo sapiens
Source: miEAA, GO Annotations indirect mature

microRNAs (25):
hsa-miR-122-5p, hsa-miR-124-3p, hsa-miR-143-5p, hsa-miR-197-3p, hsa-miR-2276-5p, hsa-miR-24-3p, hsa-miR-3135b, hsa-miR-324-5p, hsa-miR-3652, hsa-miR-4287, hsa-miR-4430, hsa-miR-4469, hsa-miR-4685-3p, hsa-miR-4695-3p, hsa-miR-504-3p, hsa-miR-564, hsa-miR-5693, hsa-miR-5698, hsa-miR-642a-5p, hsa-miR-6499-3p, hsa-miR-6787-3p, hsa-miR-6867-3p, hsa-miR-6892-3p, hsa-miR-7113-3p, hsa-miR-891a-3p
